Disease: carotid artery thrombosis
Species: Danio rerio
Database: Alliance of Genome Resources disease annotations
Description: Blood clot formation in any part of the CAROTID ARTERIES. This may produce CAROTID STENOSIS or occlusion of the vessel, leading to TRANSIENT ISCHEMIC ATTACK; CEREBRAL INFARCTION; or AMAUROSIS FUGAX.
Identifier: DOID:3410
Synonyms: carotid artery thromboses; Carotid Thrombosis; Common Carotid Artery Thrombosis; External Carotid Artery Thrombosis; internal carotid artery thrombosis
Parent terms: is a carotid artery disease; is a intracranial thrombosis
Evidence codes: IEA electronic annotation

Associated genes (3):
- f3b (coagulation factor III, tissue factor b): marker via orthology, IEA based on F3 (Hsa)
- thbd (thrombomodulin): implicated via orthology, IEA based on THBD (Hsa)
- f3a (coagulation factor III, tissue factor a): marker via orthology, IEA based on F3 (Hsa)
